GO term: diacylglycerol diphosphate phosphatase activity
Species: Rattus norvegicus
Database: Gene Ontology annotations
Description: Catalysis of the reaction: a 1,2-diacyl-sn-glycerol 3-diphosphate + H2O = a 1,2-diacyl-sn-glycerol 3-phosphate + phosphate.
Identifier: GO:0000810
Synonyms: DGPP phosphatase activity; DGPP phosphohydrolase activity; diacylglycerol pyrophosphate phosphatase activity
Parent terms: is a pyrophosphatase activity
Aspect: molecular function
Evidence codes: IDA direct assay; IEA electronic annotation; ISO sequence orthology

Genes annotated directly (3):
- Plpp1 (phospholipid phosphatase 1): enables, IDA PMID:10359651; IDA PMID:8663293; IEA; ISO
- Plpp4 (phospholipid phosphatase 4): enables, ISO
- Plpp5 (phospholipid phosphatase 5): enables, IEA; ISO
